Unfavorable prognostic genes in Glioblastoma Multiforme (TCGA)
Homo sapiens, Human Protein Atlas

Genes (350):
- PDZK1IP1: (potential, p 4.79e-5)
- AKR1B1: (potential, p 1.19e-5)
- TREM1: (potential, p 6.48e-4)
- NSUN5: (potential, p 1.49e-4)
- NDUFB3: (potential, p 4.15e-4)
- CD81: (potential, p 3.91e-4)
- ENSG00000269711: (potential, p 7.34e-4)
- NKX3-1: (validated, p 3.09e-6)
- NUPR2: (validated, p 6.39e-5)
- SLC2A3: (potential, p 4.47e-4)
- CCDC8: (validated, p 8.50e-4)
- CPA4: (potential, p 4.24e-4)
- C1RL: (validated, p 7.48e-4)
- ATP6V0C: (potential, p 8.26e-5)
- OPN3: (potential, p 3.04e-4)
- DOK2: (potential, p 2.49e-4)
- TMEM17: (potential, p 9.77e-4)
- DNAJC30: (potential, p 1.18e-4)
- MARCO: (potential, p 8.87e-4)
- CIDEB: (potential, p 4.65e-4)
- RTN4: (potential, p 5.02e-4)
- FNDC4: (potential, p 9.11e-4)
- ACCS: (potential, p 1.62e-4)
- ATP5IF1: (potential, p 3.78e-5)
- BET1L (Bet1 golgi vesicular membrane trafficking protein like): (validated, p 5.86e-4)
- EOLA1: (validated, p 8.96e-5)
- VDR: (potential, p 4.25e-4)
- PLPP5: (potential, p 1.83e-4)
- RELL2: (potential, p 8.74e-4)
- SPAG4: (validated, p 3.40e-4)
- ZDHHC18: (potential, p 7.69e-4)
- G0S2: (potential, p 1.33e-5)
- SEPHS2: (potential, p 2.81e-4)
- CFAP141: (potential, p 4.78e-4)
- FAM3A: (potential, p 2.66e-4)
- ETNK2: (potential, p 2.13e-5)
- MAP3K6: (potential, p 7.90e-5)
- MT1M: (validated, p 7.59e-4)
- MOB2: (potential, p 6.71e-4)
- TLNRD1: (potential, p 8.93e-4)
- ANG: (potential, p 6.12e-4)
- NUDT1: (potential, p 9.91e-4)
- CTSD: (potential, p 5.03e-4)
- ACADS: (validated, p 1.52e-4)
- CTSB: (potential, p 1.14e-4)
- CCDC74A: (potential, p 4.20e-4)
- TUSC1: (potential, p 1.47e-4)
- PCSK1: (potential, p 1.07e-4)
- OSGIN1: (potential, p 8.32e-4)
- RAB24: (potential, p 1.04e-4)
- SMIM19: (potential, p 9.42e-4)
- IGKV1-9: (potential, p 3.10e-4)
- FN3KRP: (potential, p 6.24e-4)
- SIMC1: (potential, p 2.99e-5)
- GPC5: (potential, p 7.76e-4)
- ENO2: (potential, p 9.52e-4)
- MED7: (potential, p 1.69e-6)
- TNFRSF11B: (validated, p 5.82e-4)
- SLC17A9: (potential, p 4.03e-4)
- TMCO6 (transmembrane and coiled-coil domains 6): (potential, p 5.63e-4)
- PRPH: (potential, p 2.25e-5)
- HAUS7: (potential, p 3.54e-4)
- PIGBOS1: (potential, p 9.85e-4)
- IL7: (potential, p 3.50e-4)
- CYB561: (validated, p 5.67e-5)
- RPP25 (ribonuclease P/MRP subunit p25): (potential, p 1.56e-5)
- PAK1: (potential, p 4.26e-4)
- ENSG00000285253: (potential, p 2.11e-4)
- UNC119: (potential, p 8.67e-5)
- IGKJ1: (potential, p 2.05e-4)
- NPTX1: (potential, p 4.22e-4)
- COL13A1: (potential, p 1.29e-4)
- B4GALT7: (potential, p 7.67e-4)
- ST20-MTHFS: (potential, p 4.49e-5)
- SLC29A4 (solute carrier family 29 member 4): (potential, p 8.36e-4)
- MT1H: (potential, p 7.51e-7)
- CCL2: (potential, p 5.74e-5)
- DUS4L: (potential, p 5.25e-4)
- HOXC8: (validated, p 6.11e-4)
- RHBDD2: (potential, p 2.33e-4)
- RTN2: (potential, p 9.40e-4)
- IL32: (potential, p 6.67e-4)
- EMP2: (validated, p 1.27e-4)
- SLCO4A1: (potential, p 8.87e-4)
- CPQ: (validated, p 4.64e-7)
- SH2D4A: (validated, p 7.16e-4)
- ITGBL1: (potential, p 2.64e-5)
- TSPAN2: (potential, p 8.97e-4)
- BRI3: (potential, p 7.49e-4)
- SLFN11: (potential, p 5.72e-4)
- IFT25: (potential, p 2.79e-4)
- TPBG: (potential, p 7.61e-4)
- IL4I1: (potential, p 2.88e-4)
- PTPRN: (potential, p 1.56e-8)
- SLC61A1: (potential, p 3.99e-4)
- GALE: (potential, p 3.79e-5)
- SEZ6L2: (potential, p 9.63e-4)
- RARRES1 (retinoic acid receptor responder 1): (validated, p 1.15e-4)
- BICDL1: (potential, p 2.27e-4)
- ANKRD29: (validated, p 7.07e-4)
- STOML1: (potential, p 9.70e-5)
- FAM174A: (potential, p 1.16e-4)
- PTPRN2: (potential, p 8.03e-5)
- ZBED8L: (potential, p 2.73e-5)
- ZCCHC12: (potential, p 4.54e-4)
- TNNC2: (potential, p 6.62e-5)
- SDF2L1: (potential, p 8.26e-4)
- UPP1 (uridine phosphorylase 1): (potential, p 8.59e-4)
- SMIM20: (validated, p 9.98e-5)
- SHISA6: (validated, p 9.49e-5)
- TSPAN4: (validated, p 1.40e-5)
- RNH1 (ribonuclease/angiogenin inhibitor 1): (potential, p 9.74e-4)
- AHNAK2: (potential, p 2.93e-4)
- IGLV1-40: (potential, p 7.14e-4)
- C5orf46: (potential, p 7.03e-4)
- BET1: (potential, p 6.59e-6)
- DRG2: (validated, p 3.59e-4)
- PLCH1: (potential, p 2.18e-4)
- HOXB7: (validated, p 4.46e-4)
- SEMA3F: (potential, p 8.87e-4)
- FAM151B: (potential, p 9.28e-4)
- ANKRD39: (potential, p 4.81e-4)
- FAHD2A: (potential, p 1.21e-4)
- GZMA (granzyme A): (potential, p 1.15e-4)
- ISG20: (potential, p 5.42e-4)
- MANF (mesencephalic astrocyte derived neurotrophic factor): (potential, p 7.04e-4)
- IGKV2-28: (potential, p 7.36e-5)
- SLC12A5: (potential, p 5.70e-5)
- IGLV3-21: (potential, p 9.80e-5)
- MRPS33 (mitochondrial ribosomal protein S33): (potential, p 5.62e-5)
- CLEC18B: (potential, p 7.37e-4)
- DNAH9: (validated, p 6.80e-4)
- RNF128: (potential, p 4.41e-4)
- LDHA: (potential, p 1.84e-4)
- FSTL3: (potential, p 1.29e-4)
- GALNT11 (polypeptide N-acetylgalactosaminyltransferase 11): (potential, p 9.33e-4)
- TCIM: (potential, p 4.81e-5)
- MLPH: (potential, p 5.38e-5)
- CFAP90: (validated, p 7.51e-5)
- WDSUB1: (potential, p 4.71e-4)
- TAX1BP3: (potential, p 3.34e-6)
- MRPL23: (potential, p 4.75e-4)
- VILL: (potential, p 9.93e-5)
- LGR6 (leucine rich repeat containing G protein-coupled receptor 6): (potential, p 9.35e-5)
- PGGHG: (potential, p 9.35e-4)
- STC1: (potential, p 6.72e-6)
- SH2D2A: (potential, p 6.02e-6)
- SAA2-SAA4: (potential, p 3.42e-4)
- RAB1A: (potential, p 5.29e-4)
- CRELD1: (potential, p 5.26e-4)
- CCN3: (potential, p 5.59e-4)
- LETM2: (potential, p 7.45e-5)
- HPCAL1: (potential, p 8.90e-5)
- KDELR2: (potential, p 4.09e-4)
- IGLV2-11: (potential, p 6.99e-4)
- LSM1: (potential, p 5.46e-4)
- THY1: (potential, p 4.42e-4)
- STPG1: (potential, p 6.56e-5)
- SCOC: (potential, p 3.58e-4)
- SMKR1: (validated, p 4.60e-4)
- LAMTOR3: (potential, p 7.96e-4)
- SEC61B: (potential, p 3.07e-4)
- NELL1: (potential, p 7.16e-5)
- HID1: (potential, p 2.05e-4)
- BLVRA: (potential, p 7.46e-5)
- AQP5: (validated, p 9.90e-4)
- WFDC2: (potential, p 7.07e-5)
- AP1S1: (potential, p 1.44e-4)
- ZDHHC12: (potential, p 3.94e-4)
- PODNL1: (potential, p 4.88e-6)
- FCN3: (potential, p 2.64e-4)
- CERCAM (cerebral endothelial cell adhesion molecule): (potential, p 2.23e-4)
- TMPRSS3: (potential, p 2.15e-4)
- G6PC3: (potential, p 7.29e-4)
- FAM110C: (validated, p 2.18e-4)
- CD79B: (potential, p 4.18e-4)
- CPPED1: (potential, p 1.87e-4)
- MED10: (potential, p 1.80e-6)
- EVA1A (eva-1 homolog A, regulator of programmed cell death): (potential, p 2.24e-4)
- MRPL41: (potential, p 5.32e-4)
- LRRC34: (validated, p 8.00e-4)
- COPRS (coordinator of PRMT5 and differentiation stimulator): (potential, p 2.79e-4)
- CTSK: (potential, p 6.99e-4)
- MTHFS: (potential, p 1.21e-4)
- UBXN10: (potential, p 2.59e-4)
- RIN1: (validated, p 2.61e-4)
- LOXL1: (validated, p 2.00e-4)
- AGR3: (potential, p 3.53e-4)
- SRD5A3: (potential, p 1.44e-5)
- CXCL13: (potential, p 9.30e-4)
- P4HA1: (potential, p 5.25e-4)
- RFESD: (validated, p 6.47e-4)
- TUBB3: (potential, p 9.70e-4)
- PRRG3: (potential, p 1.43e-4)
- EID3: (potential, p 1.66e-4)
- NRG1: (potential, p 3.48e-5)
- H2AJ: (potential, p 1.43e-5)
- RDH10: (potential, p 9.23e-4)
- AGBL4 (AGBL carboxypeptidase 4): (potential, p 6.23e-4)
- TNFSF14: (potential, p 5.53e-4)
- SIGIRR: (potential, p 3.42e-4)
- IGLJ2: (potential, p 8.27e-4)
- IGFBP6: (potential, p 5.75e-5)
- CYBC1: (potential, p 5.13e-4)
- SOCS3: (validated, p 6.78e-4)
- CHI3L2: (potential, p 6.99e-4)
- STEAP2: (potential, p 5.07e-4)
- CHID1: (potential, p 7.24e-4)
- FES (FES proto-oncogene, tyrosine kinase): (potential, p 8.27e-4)
- IL1R1: (potential, p 8.74e-4)
- IGLC1: (potential, p 1.80e-4)
- TSHZ2 (teashirt zinc finger homeobox 2): (validated, p 1.28e-4)
- NACAD: (potential, p 6.25e-4)
- PGBD5: (potential, p 4.86e-5)
- CD8B: (potential, p 2.85e-4)
- DYNLT3: (validated, p 2.77e-4)
- GHDC: (potential, p 1.18e-4)
- HOATZ: (validated, p 1.40e-4)
- IGKV3-15: (potential, p 4.17e-5)
- MAP3K12: (potential, p 6.92e-4)
- RNF7: (potential, p 1.40e-6)
- PTGES: (potential, p 5.31e-4)
- RPA3: (potential, p 3.05e-5)
- UFSP1: (potential, p 8.47e-4)
- RASSF7: (potential, p 6.54e-4)
- MGMT: (potential, p 5.26e-5)
- ITGB7: (potential, p 9.37e-4)
- RETN: (potential, p 1.80e-6)
- STEAP3: (validated, p 1.87e-4)
- APBB3: (potential, p 8.06e-7)
- IGFBP4: (potential, p 7.27e-5)
- ENSG00000250644: (potential, p 9.93e-5)
- ITPKA: (potential, p 5.71e-4)
- GZMB: (potential, p 3.41e-4)
- VGF: (potential, p 6.57e-4)
- ELOC: (potential, p 1.44e-4)
- ARRDC2: (potential, p 8.28e-4)
- CYGB: (potential, p 3.10e-4)
- GJB2: (potential, p 2.67e-4)
- PGP: (potential, p 4.88e-4)
- RGS14: (potential, p 3.97e-5)
- PNPLA4: (validated, p 3.43e-4)
- SLC12A8: (potential, p 4.43e-4)
- TRPT1: (potential, p 9.60e-4)
- MAST4 (microtubule associated serine/threonine kinase family member 4): (potential, p 7.49e-4)
- TNFSF13: (potential, p 1.31e-4)
- NAP1L4: (potential, p 8.13e-4)
- MT1F: (validated, p 5.69e-4)
- EN2: (potential, p 1.07e-5)
- SPHK1: (potential, p 9.54e-4)
- CTSL (cathepsin L): (potential, p 4.25e-7)
- CENPP: (potential, p 8.79e-4)
- MT1A: (validated, p 7.74e-4)
- GOLT1A: (potential, p 1.56e-4)
- ENO1: (potential, p 4.46e-4)
- TVP23C: (potential, p 5.22e-4)
- ATP1B3: (potential, p 1.99e-4)
- CCM2: (potential, p 5.00e-5)
- NKG7: (potential, p 2.04e-4)
- CXCL5 (C-X-C motif chemokine ligand 5): (validated, p 9.97e-4)
- IGHV3-33: (potential, p 3.31e-4)
- ZP3: (potential, p 1.30e-4)
- IL15: (potential, p 8.28e-4)
- ACHE: (potential, p 2.24e-5)
- CDK5: (potential, p 4.08e-5)
- AQP9: (potential, p 9.53e-4)
- OSMR: (potential, p 2.04e-4)
- PRR29: (potential, p 1.97e-4)
- TMEM150A: (validated, p 5.67e-4)
- SMIM1: (potential, p 6.86e-4)
- S100A9: (potential, p 2.06e-4)
- IGKV1-12: (potential, p 2.97e-4)
- FUCA1: (validated, p 4.30e-4)
- LSP1: (potential, p 2.77e-4)
- TSPAN13: (potential, p 1.01e-5)
- RPL39L: (potential, p 4.11e-6)
- TCAF2: (potential, p 5.99e-4)
- TRAPPC1: (potential, p 3.14e-5)
- NDUFB2 (NADH:ubiquinone oxidoreductase subunit B2): (potential, p 3.65e-6)
- SLC16A11 (solute carrier family 16 member 11): (potential, p 3.39e-4)
- SAA2: (potential, p 6.28e-4)
- VWA1: (potential, p 9.79e-4)
- CXCL2: (potential, p 8.96e-4)
- CST7: (potential, p 8.87e-5)
- NFKBIE: (potential, p 5.84e-4)
- ASPHD1 (aspartate beta-hydroxylase domain containing 1): (potential, p 1.33e-4)
- CYP27A1: (validated, p 5.59e-4)
- IL27RA: (potential, p 2.56e-4)
- MCEMP1: (potential, p 5.33e-4)
- FBLN1: (potential, p 7.09e-4)
- CKMT2: (potential, p 2.88e-4)
- KMO: (potential, p 9.47e-4)
- RRAS: (potential, p 4.85e-4)
- RNF175: (potential, p 1.54e-4)
- MT1G: (validated, p 3.05e-4)
- MPLKIP: (potential, p 6.75e-4)
- ACTR3C: (potential, p 4.24e-5)
- ULBP2: (potential, p 4.93e-4)
- DSG2 (desmoglein 2): (potential, p 8.44e-5)
- B3GAT3: (potential, p 9.13e-4)
- HS3ST2: (potential, p 5.09e-4)
- CTSF: (potential, p 5.00e-4)
- BCL2A1: (potential, p 4.20e-4)
- KLF10 (KLF transcription factor 10): (potential, p 4.66e-4)
- IGKV2-30: (potential, p 8.99e-4)
- ANK1: (potential, p 3.35e-4)
- SERPINB1: (potential, p 1.00e-3)
- C1QTNF4: (potential, p 8.48e-4)
- CEND1: (potential, p 2.38e-5)
- CELF6: (potential, p 4.37e-4)
- AEBP1: (validated, p 7.67e-5)
- EPS8L2: (potential, p 9.28e-4)
- CTF1: (validated, p 2.96e-4)
- COA6: (potential, p 7.70e-4)
- NOL3: (validated, p 8.58e-5)
- KRT17: (potential, p 5.58e-5)
- SERPINA5: (validated, p 5.54e-5)
- EN1: (potential, p 3.01e-4)
- RHOD: (validated, p 4.56e-4)
- MDK: (validated, p 3.34e-4)
- PREB: (potential, p 6.38e-8)
- IGHV4-59: (potential, p 7.22e-4)
- ANKH: (potential, p 1.45e-4)
- RAC2: (potential, p 1.53e-4)
- SNX10: (potential, p 3.69e-4)
- LRRC61: (potential, p 1.13e-5)
- HOXB2: (validated, p 4.00e-4)
- CD40: (potential, p 6.62e-4)
- ENSG00000256514: (potential, p 9.12e-4)
- RARRES2: (validated, p 4.66e-4)
- TCEA3: (validated, p 5.76e-4)
- COX17: (potential, p 4.95e-5)
- SCX: (potential, p 3.33e-4)
- BUD23: (potential, p 4.11e-5)
- JAML: (potential, p 3.75e-5)
- BIN3: (potential, p 2.82e-4)
- LOXL4: (validated, p 3.40e-4)
- FABP6: (potential, p 5.71e-4)
- DBNL: (potential, p 3.16e-5)
- CSTA: (potential, p 4.39e-4)
- VIT: (potential, p 4.92e-4)
- LOC730098 (uncharacterized LOC730098): (validated, p 1.27e-4)
- JHY: (validated, p 4.88e-5)
- TMEM60: (potential, p 1.95e-4)
- PLAAT5: (validated, p 8.29e-4)
- CASP4: (potential, p 2.46e-4)
- S100A8: (potential, p 9.35e-4)
- DRC11: (potential, p 3.10e-4)
- TMEM216 (transmembrane protein 216): (potential, p 8.78e-4)
- POP7: (potential, p 5.81e-4)
